# tissue regeneration

Organism: Rattus norvegicus
Source: Gene Ontology annotations
Aspect: biological process
Evidence codes: IBA biological aspect of ancestor; IDA direct assay; IEA electronic annotation; IEP expression pattern; ISO sequence orthology; ISS sequence or structural similarity; TAS traceable author statement

The regrowth of lost or destroyed tissues.

Genes annotated directly (36):
- Fgf10 (fibroblast growth factor 10): involved in, IEP PMID:12565793
- Gatm (glycine amidinotransferase): involved in, IEP PMID:16626512
- Ucn2 (urocortin 2): involved in, TAS PMID:12175707
- Ccnb1 (cyclin B1): involved in, IEP PMID:8123599
- Apod (apolipoprotein D): involved in, IEP PMID:1695148; IEA
- Notch1 (notch receptor 1): involved in, IEP PMID:15057910; IEP PMID:16048523; IEA
- Ninj1 (ninjurin 1): involved in, IEA
- Timp3 (TIMP metallopeptidase inhibitor 3): involved in, IEP PMID:16683235
- Ina (internexin neuronal intermediate filament protein, alpha): involved in, IEP PMID:12077192
- Serpine1 (serpin family E member 1): involved in, IEP PMID:12399226
- Cdkn1a (cyclin-dependent kinase inhibitor 1A): involved in, ISO
- Mdk (midkine): involved in, ISS; IEA; ISO
- Ptpn12 (protein tyrosine phosphatase, non-receptor type 12): involved in, IEP PMID:7591957
- Sox2 (SRY-box transcription factor 2): involved in, IEP PMID:19845688
- Tec (tec protein tyrosine kinase): involved in, IEP PMID:11097837
- Nanog (Nanog homeobox): involved in, IEP PMID:19845688
- Notch2 (notch receptor 2): involved in, IEP PMID:16118793; IEA
- Cpq (carboxypeptidase Q): involved in, IEP PMID:12390252
- Mustn1 (musculoskeletal, embryonic nuclear protein 1): involved in, IDA PMID:14718386; IEA
- Gap43 (growth associated protein 43): involved in, IEP PMID:12597125; IBA
- Gsn (gelsolin): involved in, IEP PMID:14574581
- Igfbp1 (insulin-like growth factor binding protein 1): involved in, IEP PMID:1705004
- Adam15 (ADAM metallopeptidase domain 15): involved in, IEP PMID:11102971
- Plg (plasminogen): acts upstream of or within, ISO
- Apoa5 (apolipoprotein A5): involved in, ISO
- Ptn (pleiotrophin): involved in, ISS; ISO
- Fbxw10 (F-box and WD repeat domain containing 10): acts upstream of or within, ISO
- Axl (Axl receptor tyrosine kinase): involved in, TAS PMID:16285961
- Igsf10 (immunoglobulin superfamily, member 10): involved in, IDA PMID:14962803
- Tm4sf4 (transmembrane 4 L six family member 4): involved in, IEP PMID:11267677
- Prkcq (protein kinase C, theta): involved in, IEP PMID:12007632
- Notch3 (notch receptor 3): involved in, IEP PMID:16118793; IEA
- Dmbt1 (deleted in malignant brain tumors 1): involved in, IEP PMID:12368192
- Lgr6 (leucine-rich repeat-containing G protein-coupled receptor 6): acts upstream of or within, ISO
- Ninj2 (ninjurin 2): involved in, IEA
- Gas6 (growth arrest specific 6): involved in, TAS PMID:16285961

Further genes annotated to more specific terms (69):
Akirin1, Anxa1, Kpna1, Xirp1, Eno3, Plaur, Pax7, Mcub, Gata4, Myod1, Gnat1, Klf5, Bin3, Dysf, Cd9, Mir489, Col6a1, Wnt7a, Vim, Myog, Ascl3, Abcc1, Gja1, Erbb4, Myf5,
Sox15, Abcb1a, Myf6, Cox8a, Fkrp, Mapk14, Ptgfrn, Tmem182, Runx2, Igf1, Dmd, B4galnt2, Pkm, Abcg2, Abcb1b, Mstn, Sgca, Wnt10b, Tmem18, Gnat2, Gpx1, Large1, Mtpn, Yap1, Ccn3,
Cox8b, Postn, Dag1, Hdgfl2, Vps54, Selenon, Ifrd1, Dicer1, Plau, Fzd9, Mymk, Fzd7, Bcl9, Tarbp2, Nfix, Cflar, Ezh2, Mymx, Cd81

Identifier: GO:0042246
Parent terms: is a regeneration; is a developmental growth; is a animal gross anatomical part developmental process
Child terms with annotated genes: skeletal muscle tissue regeneration (53); cardiac muscle tissue regeneration (4); neural tissue regeneration (7); epithelium regeneration (1); bone regeneration (6)
